# RNH1

Organism: Homo sapiens
Source: Harmonizome dataset NURSA Protein-Protein Interactions
Set type: interacting protein
Association: protein-protein associations by co-occurrence of proteins in complexes recovered using IP-MS
Measurement: protein complex by immuno-precipitation followed by mass spectrometry

ribonuclease/angiogenin inhibitor 1. Placental ribonuclease inhibitor (PRI) is a member of a family of proteinaceous cytoplasmic RNase inhibitors that occur in many tissues and bind to both intracellular and extracellular RNases (summarized by Lee et al., 1988 [PubMed 3219362]). In addition to control of intracellular RNases, the inhibitor may have a role in the regulation of angiogenin (MIM 105850). Ribonuclease inhibitor, of 50,000 Da, binds to ribonucleases and holds them in a latent form. Since neutral and alkaline ribonucleases probably play a critical role in the turnover of RNA in eukaryotic cells, RNH may be essential for control of mRNA turnover; the interaction of eukaryotic cells with ribonuclease may be reversible in vivo.[supplied by OMIM, Jul 2010] (NCBI Entrez Gene Database, 6050)

Genes (2):
TBC1D15 KIF2A

Link: http://www.ncbi.nlm.nih.gov/gene/6050
